# regulation of sodium-dependent phosphate transport

Organism: Rattus norvegicus
Source: Gene Ontology annotations
Aspect: biological process
Evidence codes: ISO sequence orthology

Any process that modulates the frequency, rate or extent of sodium-dependent phosphate transport.

Genes annotated directly (1):
- Cry2 (cryptochrome circadian regulator 2): acts upstream of or within, ISO

Further genes annotated to more specific terms (4):
- Atf4 (activating transcription factor 4)
- Cebpb (CCAAT/enhancer binding protein beta)
- Sfrp4 (secreted frizzled-related protein 4)
- Slc34a1 (solute carrier family 34 member 1)

Identifier: GO:2000118
Parent terms: is a regulation of phosphate transport
Regulates: regulates sodium-dependent phosphate transport
Child terms with annotated genes: negative regulation of sodium-dependent phosphate transport (1); positive regulation of sodium-dependent phosphate transport (3)
